MP_POSTNATAL_LETHALITY_INCOMPLETE_PENETRANCE
Mus musculus, MSigDB 2026.2.Mm, Mammalian Phenotype Ontology

the appearance of lower than Mendelian ratios of organisms of a given genotype due to death of some, but not all of the organisms anytime between the neonatal period and weaning age (Mus: P1 to approximately 3 weeks of age)

Exact source: MP:0011086

Members (675):
3425401B19Rik, Abca1, Abl1, Acadm, Ace, Ackr3, Actl6b, Acvr2b, Adam12, Adam17, Adam19, Adamts1, Adcy3, Adcyap1, Adcyap1r1, Aff1, Agpat1, Agpat2, Agt, Ahi1, Ahr, Akap6, Akna, Akt1, Aldh1a2,
Alk, Amotl1, Ank1, Anks1b, Anp32b, Ap1m2, Ap3d1, Apaf1, Apc, Aprt, Araf, Arb2a, Arhgap29, Arih2, Arx, Asxl1, Asxl2, Atf2, Atf4, Atf5, Atn1, Atox1, Atp6v0a4, Atp7a, Atp7b,
Atxn1l, B4galt1, Bace1, Basp1, Bbs5, Bcl2, Bcl6, Bdkrb2, Bdnf, Bicd2, Bmi1, Bmp4, Braf, Brca2, Brd2, Brd4, Brinp1, Bscl2, Bsg, Cacna1b, Cacna2d2, Camsap3, Canx, Cap2, Capn5,
Card14, Carm1, Casp9, Cbfa2t2, Cbs, Cbx2, Cbx3, Cby1, Ccnd1, Ccser2, Cdk4, Cdkn1c, Cdo1, Cdon, Cebpa, Cebpb, Celf1, Celf4, Cep55, Cfap53, Cfap70, Cfc1, Cftr, Chaserr, Chd2,
Chd7, Chrna3, Chst14, Cic, Clcn7, Clmp, Clp1, Clta, Cnga2, Cnpy3, Cnr1, Col10a1, Col17a1, Col19a1, Col1a1, Col2a1, Col3a1, Col4a1, Col5a2, Cpeb2, Cpeb4, Crebbp, Crkl, Csf1, Csf2,
Csrp3, Ctbp1, Ctcf, Ctsl, Cux1, Cybb, Cyp11b2, Cyp7a1, Dab1, Dcx, Defb1, Discn, Dlg4, Dll3, Dmbx1, Dmtf1, Dnaaf2, Dnajc6, Dnm3os, Dnmt3b, Dpp9, Dppa4, Drc1, Drd1, Dscam,
Dscaml1, Dsg3, Dsg4, Dvl3, Dyrk1a, E2f3, E2f4, Ebf2, Ebp, Edn2, Edn3, Ednrb, Egfr, Egr2, Egr3, Ehd1, Ehmt1, Eif2ak3, Eif2ak4, Elavl2, Elf3, Elk3, Elp1, Emb, En1,
Ep300, Epas1, Eps15l1, Ercc1, Eri1, Errfi1, Esrrg, Ets1, Etv5, Ezr, F2rl1, F8, F9, Fam20a, Fam20c, Fam83h, Fancd2, Fbln1, Fbxl12, Fbxo22, Fbxo41, Fgf3, Fgf8, Fgf9, Fgfr2,
Fgfr3, Fgg, Fign, Fkrp, Flna, Flnb, Flrt2, Flrt3, Fmc1, Foxb1, Foxf1, Foxj1, Foxl1, Foxl2, Foxn1, Foxn3, Foxn4, Fryl, Fshr, Fto, Fus, Fut8, Gab1, Gabbr1, Gabra1,
Gabra2, Galc, Gap43, Gas1, Gas2l3, Gas8, Gata1, Gata2, Gba1, Gcgr, Gdf6, Ghr, Gigyf2, Git1, Gja1, Gldc, Glg1, Gli2, Glra1, Glrb, Glyr1, Gnai2, Gnal, Gnao1, Gnas,
Gnb5, Gpc3, Gpd2, Gpi1, Gpr4, Gprc5b, Gria2, Grin1, Haglr, Hap1, Hbegf, Hcfc1, Hcn2, Hdac2, Hdac8, Heg1, Hells, Helt, Herc2, Hes7, Hesx1, Hey2, Hip1, Hmga2, Hmgcs2,
Hmox1, Hmx3, Hoatz, Hopx, Hoxa1, Hoxa5, Hoxb1, Hoxb2, Hoxc13, Hoxc4, Hoxc8, Hoxd3, Hp, Hp1bp3, Hps1, Hs6st1, Hsd11b2, Hsd17b4, Hsf2, Htr2b, Htr2c, Hyal2, Id4, Ifitm5, Ift56,
Ift88, Igf1, Igf2bp1, Igf2r, Ikbkg, Ikzf1, Il6st, Inhbb, Inka1, Intu, Itga8, Itgb1bp1, Itgb3, Itpr1, Jade1, Jag1, Jag2, Jam3, Kat2a, Kat6b, Kcmf1, Kcna1, Kcnj1, Kcnn2, Kcnq2,
Kdm3b, Kif19a, Kif26a, Kirrel1, Kit, Kitl, Klf1, Klf3, Kmt2e, Krt14, Krt16, Krt4, Lama2, Lats1, Lbr, Ldb3, Lefty1, Lefty2, Lep, Lfng, Lgi4, Lgr4, Lhx8, Lif, Llgl2,
Lman1, Lmo7, Lmod2, Lpar1, Lpin1, Lrp5, Lrp6, Lrpap1, Lrrc4b, Ltbp4, Maf, Magel2, Magoh, Maml1, Map1b, Mark2, Maz, Mbnl2, Mboat7, Mc2r, Mcm4, Mcrip1, Mdfi, Mdfic, Mef2a,
Meg3, Meox2, Mest, Mettl23, Mex3a, Mfsd12, Mfsd2a, Mgat2, Mgrn1, Micu1, Mir124a-1, Mir124a-1hg, Mir205, Mir92-1, Mmp14, Mmut, Mnt, Mrap, Mus81, Musk, Mycn, Myh10, Myh11, Myo5a, Nacc1,
Neb, Nek1, Nek7, Neurod1, Neurod4, Nexn, Nfat5, Nfe2, Nfia, Nfib, Ngf, Nin, Nipbl, Nisch, Nkx1-1, Nkx2-3, Nkx2-5, Nme1, Nos3, Notum, Npas3, Nppc, Npr2, Npr3, Nr1d1,
Nr2f2, Nr5a1, Nrdc, Nrk, Nrp1, Nrp2, Nrxn3, Nsdhl, Ntf3, Ntrk1, Oca2, Odad3, Onecut1, Otx1, Otx2, Ovol1, Pax2, Pax5, Pax6, Pax7, Pax9, Pcsk1, Pde4d, Pdgfa, Pdgfra,
Pdgfrb, Pdlim7, Pdzrn3, Peg3, Pepd, Pex1, Phf13, Phf2, Phf6, Phip, Picalm, Pik3ca, Pik3r1, Pitx2, Pkd1l1, Pkd2, Plac1, Plagl1, Plagl2, Plcb4, Plppr4, Pls3, Polr2a, Pomgnt1, Pon3,
Por, Postn, Pparg, Ppargc1a, Ppargc1b, Ppia, Ppib, Ppm1k, Ppm1l, Ppp1r13l, Ppp2r5c, Prdm1, Prkaca, Prkch, Prkdc, Prmt3, Prmt9, Prokr2, Prop1, Prox1, Prss8, Prtg, Psen1, Psip1, Ptgs2,
Ptpn2, Ptpn9, Ptprs, Pts, Pura, Qki, Rabgef1, Rad9b, Rai1, Rap1b, Rap1gds1, Rassf9, Rb1, Rbl1, Rc3h2, Recql4, Reln, Ren1, Rere, Ret, Rhbdf1, Rif1, Rims1, Rit1, Rnd3,
Rock1, Rora, Rpl27a, Rpl5, Rplp1, Rps12, Rps27l, Rsph9, Runx1, Runx1t1, Runx2, Runx3, Rxra, S1pr2, Sall4, Samd1, Sbf1, Scg5, Scn5a, Scn8a, Scn9a, Scnn1g, Sdccag8, Selenop, Sema3a,
Serp1, Serpinc1, Sf3b2, Sgpp1, Sh3rf2, Shank2, Shisa2, Shox2, Shtn1, Sirt1, Slc11a2, Slc12a2, Slc20a1, Slc26a3, Slc30a4, Slc35c1, Slc39a4, Slc4a1, Slc4a2, Slc52a3, Slc6a4, Slc7a10, Slc9a1, Slc9a6, Slitrk1,
Smarca4, Smarcad1, Smc3, Smpd3, Smtn, Snap25, Snap91, Snrpn, Snx5, Sorbs2, Sox10, Sox18, Sox2, Sox3, Sp4, Spef2, Spi1, Spry1, Spry2, Spry4, Spta1, Sptb, Src, Srebf1, Star,
Stat3, Stk36, Strada, Strbp, Stub1, Stxbp5l, Sulf2, Sumf1, Surf1, Syne1, Synj1, Tab2, Tbp, Tbx3, Tbx5, Tcf12, Tcf20, Tcf3, Ten1, Tex19.1, Tfcp2l1, Tgfb1, Tia1, Tial1, Tinagl1,
Tk1, Tmem67, Tmprss6, Tmtc3, Tnfaip3, Tnfrsf11b, Tnks2, Tnni2, Tor1a, Tph2, Traf2, Traf6, Trip13, Trp53, Trp73, Trpm6, Tsc1, Tspan15, Ttc8, Tubb4b, Tut4, Twist2, Ube2j1, Ube2w, Ube3a,
Ubr3, Ulk4, Upk2, Usf2, Usp1, Vamp8, Vgf, Wdr1, Wwtr1, Xpnpep1, Xrcc5, Ywhaz, Zeb1, Zfhx3, Zfp148, Zfp385a, Zfp423, Zfp57, Zfp950, Zfx, Zic1, Zic3, Zic4, Zmynd10, Zswim6
